GO term: cerebellar cortex morphogenesis
Species: Gallus gallus
Database: Gene Ontology annotations
Description: The process in which the anatomical structure of the cranial nerves are generated and organized. The cerebellar cortex is a thin mantle of gray matter that covers the surface of each cerebral hemisphere. It has a characteristic morphology with convolutions (gyri) and crevices (sulci) that have specific functions. Six layers of nerve cells and the nerve pathways that connect them comprise the cerebellar cortex. Together, these regions are responsible for the processes of conscious thought, perception, emotion and memory as well as advanced motor function.
Identifier: GO:0021696
Parent terms: is a anatomical structure morphogenesis; part of cerebellum morphogenesis; part of cerebellar cortex development
Child terms with annotated genes: cerebellar granular layer morphogenesis (5); cerebellar molecular layer morphogenesis (2); cerebellar Purkinje cell layer morphogenesis (8); cerebellar cortex formation (11); cerebellar cortex structural organization (2)
Aspect: biological process
Evidence codes: IBA biological aspect of ancestor; IEA electronic annotation

Genes annotated directly (1):
- TRNP1 (TMF1-regulated nuclear protein 1): involved in, IBA; IEA

Further genes annotated to more specific terms (13):
WHRN, LHX1, ZNF365, KIF14, FAIM2, DLL1, AGTPBP1, OPHN1, CBLN1, PROX1, FOXP2, CEND1, GRID2
